Organism: Homo sapiens
Source: Harmonizome dataset GAD Gene-Disease Associations
Set type: disease
Association: gene-disease associations curated from genetic association studies
Measurement: genetic association by data aggregation from genome-wide association and other genetic association studies

Genes (7):
MAST4, GRM8, AP1B1, NF2, THOC5, RYR3, RFPL1

Set: carotid atherosclerosis in hiv infection
disease cluster belonging to disease group cardiovascular (Genetic Association Database)
